Organism: Homo sapiens
Source: ChEA3 tissue library, lung
Content: genes co-expressed with the factor in samples of this tissue

Co-expressed genes (300):
TEX9, FAM47E, TECRL, EPPIN, SLC22A8, EFCAB6, BCO2, CCDC148, CAPS2, RPL3L, CCDC30, CYP46A1, COL28A1, RP11-9J18.1, STK33, PATE4, KIAA2012, CCDC169, GLIPR1L2, ACSM2A, NXNL2, RP5-1063M23.3, CFAP69, AP002962.1, CECR7,
TACR2, GSG1, CCDC144NL, EFCAB3, DYNAP, SLC22A25, C4BPB, RP11-526A4.1, FBXO15, UTS2B, HTRA4, RP11-646I6.3, SHC4, REDIC1, ANKRD20A8P, ANKRD20A3P, SLC18A1, ZSCAN30, TBC1D32, RP11-402K9.1, ZNF471, EFHC1, PGBD2, EYS, LINC02898,
UNC80, RP1-76C18.1, RDH16, SPTLC3, DNAH8, ZC3H11D, TCTN1, GADL1, ACOT11, SPATA6L, RP11-484L7.2, CHP2, MYLK3, ADH4, IGFL4, LDHAL6CP, HTN3, TMEM212, RP11-74M13.4, HTN1, DPY19L2P2, RGMA, OR11A1, USH2A, TOGARAM2,
AC008072.1, INTU, ZNF519, FAM221A, RGSL1, FGGY, AL023806.1, CCDC125, PCDHA4, CCDC122, POTEC, FOXD4L5, ODF2L, AMER2, CPN2, ERVW-1, SPINK9, FAM228B, TTC34, MTRFR, DCHS2, RP11-308D16.2, RP11-203I2.2, KCNB1, KATNAL2,
SLC35F4, CDC27P3, GYG2P1, TTC6, UGT8, AC073333.1, OR4A14P, CRYBB2P1, ADAMTSL3, ZNF429, BBS5, XKR9, LRRTM4, SULT1C5P, RP11-153M7.3, OPRM1, KIAA1328, NAPG, TPH2, SRD5A1, RP11-536C10.3, INO80C, RP11-47I22.4, ZNF670-ZNF695, STK3,
CYB5R4, ASB3, CYB5R5, PACRGL, MYORG, SYCP1, ZNF493, MPPED2, RP11-749H20.3, ANKRD20A19P, FSIP2, CFAP92, L2HGDH, CFAP54, PGM5P2, SULT1B1, ALG11, RASEF, TMEM182, CLN5, FAM135B, APOL4, ATP10B, RP11-574M7.1, ZNF480,
FAM227A, SPEF2, DUX4L19, SLC14A2, MAB21L3, DELEC1, KPNA5, RP11-307A17.2, FGF13, EPS15P1, ABHD12B, ZKSCAN3, DUX4L26, RP1L1, DCDC1, MIPOL1, ABCC9, TTC7B, LRTM3, SLCO1A2, OPHN1, SPP2, ANKLE1, CT476828.21, CT476828.5,
SCART1, PDE6A, ORC4, GSTM2, MROH7, TPTEP1, TBC1D8B, TBC1D29P, LCLAT1, SERPINA10, REXO1L1P, RP5-1000K24.2, ZNF585A, MGAT4C, MED9, SCD5, MCF2L2, ANKRD30BP2, C8orf34, CES3, ASTN2, KIF6, HERC2P8, RP11-726G1.1, NME7,
TUNAR, HERC2P5, NOPCHAP1, NEGR1, AK9, CYSLTR1, TCP10L3, FAM241A, CACNB4, GNRHR2, FRK, RP11-10O17.1, C4orf36, MTARC1, SKINT1L, PARP15, KLHL33, CCDC171, AC008565.1, RPS6KL1, GALR1, GRAMD4P7, ZDHHC15, WTIP, RPS6KA5,
SHPRH, TCAF2, CT476828.20, DMD, HEMK2, LINC00680, RP11-192H23.4, ZNF562, B4GALNT2, USP17L11, MTCO1P1, CALB1, CTD-2554C21.2, AKR1B15, FAM153B, ZNF37BP, IYD, HYDIN2, ADAM32, SCIN, HERC2P4, CCDC90B, USP33, HLA-L, PCDH15,
ASPA, NWD2, FAR2P1, CDC27P1, TEX35, ZNF571, ABCA9, OR7E94P, SLC6A5, GABRG3, OPRD1, SLC5A12, CDH8, CYP3A5, BLOC1S6, HELB, WDPCP, DPY19L2P1, ATP9B, NFX1, POTEI, ZNF667, RP11-226E21.4, DCC, ABCC12,
FTO, GOLGA8F, TMEM45A, NIBAN3, GRM7, ZAN, TMC2, ZNF793, SACK1F, GRM4, C2CD3, SSBP2, CYP2E1, ATP5F1AP10, NEDD4, SLC2A5, AKAP6, LPA, SLC35E3, SCRN3, SHISA9, SFT2D2, HHLA1, CHMP1B2P, POU6F2

Transcription factor: ESRRG (estrogen related receptor gamma)
